Gene list: Lipogenesis Regulation in Adipocyte
Species: Homo sapiens
Database: Enrichr library Elsevier Pathway Collection
Set type: genes taking part in a curated pathway
Resource: http://www.transgene.ru/disease-pathways/

Genes (25):
LPL SLC2A4 LPIN1 SLC27A1 ACSL1 AKT1 CD36 INSR DGAT2 IRS1 SCD SLC2A1 ACACA SREBF1 AGPAT2 DGAT1 GSK3B ACACB IRS2 GPAT3 PPARA FASN PDPK1 ACLY INS
